# regulation of nucleobase-containing compound metabolic process (GO:0019219)

Organism: Caenorhabditis elegans
Source: WormEnrichr library Coexpression Predicted GO Biological Process 2018
Set type: genes predicted for the term from their co-expression with genes already linked to it

Genes (185):
aat-9, acin-1, act-2, alg-2, apc-11, aptf-2, arf-1, ari-1.2, arr-1, asd-1, atg-16.1, atg-18, atg-7, baf-1, bra-1, bub-3, ccch-5, ccr-4, cdc-25.2, cdl-1, cdt-1, cec-4, ced-9, ceh-21, ceh-39,
ceh-49, cht-1, coh-1, cpf-2, crn-1, cul-1, cya-1, cyb-1, cyb-3, cyn-8, dao-5, dcap-1, dcn-1, dct-13, ddx-17, dhhc-1, div-1, dpff-1, dpy-23, dpy-30, efl-1, egl-18, egrh-1, elt-1, eme-1,
epg-2, epg-6, ergo-1, F22B5.10, F33H2.3, F40F4.7, flh-1, flh-3, flwr-1, fndc-1, fox-1, fzy-1, garr-1, gei-4, gfi-3, gmpr-1, gsp-2, gut-2, ham-3, hda-1, hda-3, hel-1, his-72, hlh-2, hlh-3,
hmg-1.2, hpl-2, hrpa-1, hst-2, jmjd-2, kin-10, kin-33, kle-2, lin-15A, lin-15B, lin-37, lin-53, lin-65, lin-66, lmn-1, lsm-4, lsm-5, lsy-2, mcm-4, mcm-7, mdf-2, mec-8, mig-14, mis-12, mrg-1,
myrf-2, nono-1, npp-4, nrde-3, ntl-2.1, paa-1, pak-1, panl-3, pap-1, par-6, pbrm-1, pcn-1, pdk-1, pfs-2, pkn-1, R02C2.1, R04A9.7, ran-1, rba-1, rfc-3, rnp-5, rnp-7, rpa-2, rsp-2, rsp-4,
rsp-6, rsp-7, sap-49, sdc-1, sdn-1, set-1, sex-1, skp-1, skr-1, skr-10, skr-7, sli-1, smo-1, sms-2, sna-1, snfc-5, snr-4, snrp-3, snrp-40.1, sop-2, sorf-1, spr-3, srdf-2.1, srrt-1, sup-26,
sup-36, swan-1, swsn-1, swsn-2.2, T19H12.2, taf-11.1, taf-12, tam-1, tba-1, tba-2, tbc-12, tipn-1, txt-2, uaf-1, uaf-2, ubc-12, ubc-16, ubc-3, unc-37, unc-84, ung-1, vet-6, vps-72, wdr-5.1, xol-1,
xpo-1, Y105C5A.1, Y116A8C.19, Y53G8AR.9, Y60A9.3, zeel-1, zen-4, ZK1127.3, ZK973.9, ztf-11
